# positive regulation of autophagy of mitochondrion

Organism: Gallus gallus
Source: Gene Ontology annotations
Aspect: biological process
Evidence codes: IBA biological aspect of ancestor

Any process that activates or increases the frequency, rate or extent of mitochondrion degradation by autophagy.

Genes annotated directly (1):
- FBXO7 (F-box protein 7): involved in, IBA

Further genes annotated to more specific terms (8):
- AMBRA1 (autophagy and beclin 1 regulator 1)
- CERS1 (ceramide synthase 1)
- EIF2AK1 (eukaryotic translation initiation factor 2 alpha kinase 1)
- HTT (huntingtin)
- MUL1 (mitochondrial E3 ubiquitin protein ligase 1)
- PARK2 (parkin RBR E3 ubiquitin protein ligase)
- PINK1 (PTEN induced putative kinase 1)
- VPS13D (vacuolar protein sorting 13 homolog D)

Identifier: GO:1903599
Synonyms: up regulation of mitophagy; up-regulation of mitophagy; upregulation of mitophagy
Parent terms: is a positive regulation of autophagy; is a regulation of autophagy of mitochondrion
Regulates: positively regulates autophagy of mitochondrion
Child terms with annotated genes: positive regulation of mitophagy (9)
